Methionyl aminopeptidase 1 (METAP1)
Therapeutic Target Database, literature-reported target

Gene: METAP1
Synonyms: Peptidase M 1; Methionine aminopeptidase 1; MetAP 1; MAP 1; KIAA0094
EC number: EC 3.4.11.18
Function: Cotranslationally removes the N-terminal methionine from nascent proteins. The N-terminal methionine is often cleaved when the second residue in the primary sequence is small and uncharged (Met-Ala-, Cys, Gly, Pro, Ser, Thr, or Val). Required for normal progression through the cell cycle.

Drugs by highest clinical status
Investigative: PMID23634668C14 (inhibitor)
